GTEx Kidney 20-29 vs 60-69
Homo sapiens, Enrichr library GTEx Aging Signatures 2021

Set type: genes differentially expressed between older and younger samples
Resource: https://gtexportal.org/

Up-regulated or higher (250):
S100A7 LOC100507334 GDA SPRR2D LOC100286922 GRAP2 AP2B1P1 ADORA3 FILNC1 MMP9 KRT6B CFHR3 MT1H DSCAM HHLA2 PCDHAC1 SLPI FAM30A SEMG1 SLC2A2 CYP4F2 LINC02133 NKX3-2 SAA1 PGA3
CNR1 SLC34A2 KLK6 PPIAP39 FHP1 ENPP7 ISX SERPINB4 CD101-AS1 FAM106A GGTLC3 LINC01748 FCRL6 POSTN SLC22A8 PNLIP MTDHP4 SYNGR4 RPS3P2 SPRR3 FOXE3 HNF4A S100A12 ABCA12 CLEC12A
CALML5 ZNF804A RN7SKP22 LINC02365 SLC17A4 LINC02471 MUC7 SLC10A2 G6PC1 SLC47A2 CPN2 SBSN CD163 ASGR2 DOK2 XPNPEP2 HAVCR1 FASLG ANKRD1 SCGN EDN2 RNF186 AMPD1 MYLK-AS2 USP32P2
GZMH CCL26 KLK7 PSG5 LINC01291 ADAM7 FGFBP1 CRP TMEM105 SYT6 C3 NPPA NYX LOC645405 MYH7 VNN1 CCKAR MYL2 LOC105375267 MUC12 LINC02212 RPL21P99 TRPM8 KRT78 CCL16
SIGLEC10 CD177 SPRR2A LOC107984761 TUBAL3 TMC3 LINC02009 ATP6V1G1P5 SLC6A20 XIRP2 LINC02015 LOC729654 CYP4F11 KRT6A CLPS C1QL1 MARCO REC114 CCL18 LINC02341 PTPRQ PTCHD1 CCL3L3 KRT77 UGT1A13P
LOC105373347 FMO3 OR52N2 RPL9P3 HJURP IFNG FAM135B UGT1A6 CCL23 SFTPB UGT1A9 PRSS1 RPL7AP28 MYH2 GPS2P1 LINC02535 DAPL1 MIR4500HG FGB KRT4 KLRC2 SEPHS1P6 PSG4 RPSAP53 CFHR4
DSG1 CALB2 HABP2 REG3G ALOX15B VSIG4 LOC101929109 ST18 TRPC7 GJB2 SLC17A1 BTNL3 FGA SFTPA1 HMX2 C6 MOGAT3 SAA2 TAF7L PYY NPPB NMRK2 KRTAP1-5 MEGF11 FGG
RPL15P16 NKAIN4 FCRL3 LGALS9C SFTPA2 SFTPC LINC02889 KRT1 H2BC14 GMNC FLJ16779 CELA2A NLRP2B SMG1P4 DTHD1 MTNR1A SERPINB5 IFNG-AS1 AKR1B10 LOC101927136 REG1A SMYD1 NMRAL2P CTRB1 LINC01559
ANKRD30A PGA5 CER1 LCN2 LOC101928228 HASPIN CFHR1 NTNG1 RPL26P36 PRSS2 FLT3 RETN CYP2C19 MYH6 CTRB2 KRT14 C4BPA CD3E PGC GH1 TEX11 LCN8 CES5A HMGB3P14 LOC100420114
TCN1 LINC00668 LINC00861 DUXAP8 CCL19 GBP7 MCEMP1 MS4A2 SIGLEC1 CDHR2 CELA3A BIRC7 GALNT5 JCHAIN FMO6P FCRL5 CFTR FCGR1CP SYT14 LTF NPHS1 NPHS2 TRPV5 OLFM4 SLC17A3

Down-regulated or lower (250):
ABCG8, ADAMTS4, ADGRF2P, ADGRF4, ANKRD18B, ANKRD20A1, ASTL, ATP12A, ATP13A5, ATP2B2, BNIP3P22, BRDT, C4orf50, C8orf34, CALCA, CAPN6, CCDC13-AS2, CCDC144A, CCDC175, CCT8L2, CD70, CENPCP1, CERS1, CHRNG, CICP27,
CILP2, CLDN10-AS1, CLEC4M, CLXN, CNTN5, CNTNAP4, COL9A1, COL9A3, CRHR1, CTAGE6, CYP1A1, CYP4F60P, DEFB124, DIAPH1-AS1, DQX1, DYNLT5, EGF, ELAVL3, EN2, ENPP7P6, EVPLL, F2RL3, FAM66E, FBLN2, FBXO39,
FENDRR, FGF18, FGF23, FKTN-AS1, FLRT1, FNDC5, FOSB, FOXG1, FOXO6-AS1, FUT9, FZD10, FZD10-AS1, GABRB1, GABRR1, GADL1, GLP2R, GLYATL2, GPR12, GREM2, GRM7, GRP, GSG1L, GUSBP3, H1-3, H3C8,
H4C14, HES7, HMCN2, HMGA2-AS1, HOXB1, HPSE2, HS3ST6, HSPA12A-AS1, HTR1B, HTR1F, ICOSLG, IGF2-AS, IGSF9, IL5RA, IZUMO2, KCNA1, KIF25, KNG1, KRT18P5, L1TD1, LGR5, LHX2, LINC00113, LINC00189, LINC00303,
LINC00487, LINC00567, LINC01108, LINC01122, LINC01198, LINC01257, LINC01273, LINC01342, LINC01460, LINC01679, LINC01704, LINC01711, LINC01714, LINC01785, LINC01915, LINC01929, LINC02044, LINC02172, LINC02181, LINC02207, LINC02280, LINC02292, LINC02331, LINC02410, LINC02550,
LINC02593, LINC02649, LINC02882, LINC02901, LINC02921, LNC-LBCS, LOC100128325, LOC100192426, LOC100505851, LOC100506444, LOC101927531, LOC101928682, LOC101929439, LOC105374344, LOC105375115, LOC105375787, LOC285804, LOC286178, LOC392266, LOC643201, LOC728485, LOXHD1, LRRTM3, LSMEM2, LTBP1,
MAPK8IP1P1, MELTF, MMP10, MRPL35P2, MTATP6P26, MTND4P26, NANOS3, NCAM1, NDP, NECTIN1-DT, NELL1, NOS2P3, NOTUM, NPIPB2, NR2E3, NTRK3-AS1, OLFM2, OR51B5, OR51E1, OR51E2, OR52B3P, OVOS2P, OXCT2, PANCR, PEX5L-AS2,
PHACTR2-AS1, PHOX2A, PIN1-DT, PLA2G2F, PLAC9P1, PLEKHG4B, POU6F2-AS1, PPIAP90, PRKAR1B-AS2, PRMT8, PROKR1, PROX1-AS1, PRPH, PRR35, PRSS35, PSMA8, RAD21L1, RAPGEF4-AS1, RHBDF1P1, RHO, RNU4-2, RPL21P105, RPL21P13, RPL7P18, RPL7P44,
RPRML, RTL4, SALL4, SCHLAP1, SH2D4B, SIRAL2, SLC25A41, SLC30A10, SLC32A1, SNHG27, SPATA31C2, STAT4-AS1, SULT2A1, SYT7, TAS2R31, TAS2R63P, TAS2R64P, TBX15, TCERG1L, TEX14, TFAP2C, TFF2, TGM7, THAP12P10, TKTL1,
TM4SF1-AS1, TMED11P, TMEM132B, TMEM132D, TMEM207, TNFRSF9, TNFSF18, TNPO1-DT, TROAP-AS1, TSLP, TSPYL6, TTC6, TUBB8, UICLM, UMOD, UMODL1, UNC13C, USP32P1, WNT7B, WNT9B, XKR5, YPEL4, ZFP57, ZIC5, ZPBP
